microRNA set: muscle tendon junction (GO:0005927)
Species: Homo sapiens
Database: miEAA, GO Annotations indirect mature

microRNAs (10):
hsa-miR-3202 hsa-miR-6805-5p hsa-miR-6846-5p hsa-miR-6128 hsa-miR-6848-5p hsa-miR-335-5p hsa-miR-4533 hsa-miR-3179 hsa-miR-875-3p hsa-miR-1299
